tissue regeneration (GO:0042246)
Mus musculus, miEAA, GO Annotations indirect mature

microRNAs (15):
- mmu-miR-381-3p
- mmu-miR-124-3p
- mmu-miR-24-3p
- mmu-miR-338-5p
- mmu-miR-291a-3p
- mmu-miR-10b-5p
- mmu-miR-294-3p
- mmu-miR-7b-5p
- mmu-miR-539-3p
- mmu-miR-302d-3p
- mmu-miR-9-5p
- mmu-miR-295-3p
- mmu-miR-143-3p
- mmu-miR-291b-3p
- mmu-miR-669f-3p
